Cell type: mid erythroid, bone marrow
Species: Homo sapiens
Database: Human Reference Atlas ASCT+B tables
Located in: Bone marrow
Organ: bone marrow

Gene markers (6):
CD36 KLF1 RHAG RHCE SPTA1 TSPO2

Protein markers (6):
CD105- CD117- CD235a+ CD36+ CD45- CD71+
